PCDH9
Homo sapiens, miEAA, miRTarBase mature

microRNAs (14):
hsa-miR-548ag, hsa-miR-18a-5p, hsa-miR-548ai, hsa-miR-127-5p, hsa-miR-548ba, hsa-miR-188-5p, hsa-miR-570-5p, hsa-miR-18b-5p, hsa-miR-1264, hsa-miR-4635, hsa-miR-548m, hsa-miR-155-5p, hsa-miR-4735-3p, hsa-miR-7843-3p
